Gene set: regulation of ossification
Species: Homo sapiens
Database: Harmonizome dataset GO Biological Process Annotations 2023
Description: Any process that modulates the frequency, rate or extent of bone formation. (Gene Ontology, GO_0030278)
Link: http://amigo.geneontology.org/amigo/term/GO_0030278
Set type: biological process
Association: gene-biological process associations from curated gene annotations
Measurement: association by literature curation

Genes (38):
KREMEN2, NBR1, NOTCH1, SOX9, CHSY1, SOX11, PTPN11, SGMS2, BMP2K, WNT5A, ZBTB16, SMAD6, TMEM53, BMP4, DKK1, AHSG, TXLNG, SOST, LRP4, DDR2, ANKH, PTN, RBPJ, NOTUM, BMP2,
ACVR1, MDK, BMPR2, TWIST1, TENT5A, CYP27B1, S1PR1, SFRP1, NELL1, ECM1, CCDC134, MEF2C, ENPP1
